Organism: Homo sapiens
Source: Harmonizome dataset COMPARTMENTS Text-mining Protein Localization Evidence Scores
Set type: cellular component
Association: protein-cellular component associations from automated text-mining of biomedical literature
Measurement: association by text-mining

Genes (95):
- KCNJ11 (potassium inwardly rectifying channel subfamily J member 11)
- ABCC8 (ATP binding cassette subfamily C member 8)
- KCNJ8 (potassium inwardly rectifying channel subfamily J member 8)
- KCNJ12 (potassium inwardly rectifying channel subfamily J member 12)
- ABCC9 (ATP binding cassette subfamily C member 9)
- INS (insulin)
- ADORA1 (adenosine A1 receptor)
- GUCY2C (guanylate cyclase 2C)
- NPR1 (natriuretic peptide receptor 1)
- GLUD1 (glutamate dehydrogenase 1)
- KNG1 (kininogen 1)
- GCK (glucokinase)
- CTH (cystathionine gamma-lyase)
- NRK (Nik related kinase)
- ENSA (endosulfine alpha)
- CYP2J2 (cytochrome P450 family 2 subfamily J member 2)
- HADH (hydroxyacyl-CoA dehydrogenase)
- CALCA (calcitonin related polypeptide alpha)
- GLI1 (GLI family zinc finger 1)
- PDE5A (phosphodiesterase 5A)
- LEP (leptin)
- FOXF2 (forkhead box F2)
- DEGS2 (delta 4-desaturase, sphingolipid 2)
- GCG (glucagon)
- OR6B2 (olfactory receptor family 6 subfamily B member 2)
- SLC16A1 (solute carrier family 16 member 1)
- KCNJ2 (potassium inwardly rectifying channel subfamily J member 2)
- CSN3 (casein kappa)
- EDN1 (endothelin 1)
- NOS3 (nitric oxide synthase 3)
- STC1 (stanniocalcin 1)
- EPHX2 (epoxide hydrolase 2)
- PTGER3 (prostaglandin E receptor 3)
- SPATA21 (spermatogenesis associated 21)
- KCNJ14 (potassium inwardly rectifying channel subfamily J member 14)
- SOD2 (superoxide dismutase 2)
- HADHA (hydroxyacyl-CoA dehydrogenase trifunctional multienzyme complex subunit alpha)
- GART (phosphoribosylglycinamide formyltransferase, phosphoribosylglycinamide synthetase, phosphoribosylaminoimidazole synthetase)
- AKT1 (AKT serine/threonine kinase 1)
- MGAM (maltase-glucoamylase)
- GAL (galanin and GMAP prepropeptide)
- ADO (2-aminoethanethiol dioxygenase)
- CAT (catalase)
- SP8 (Sp8 transcription factor)
- LEPR (leptin receptor)
- JUN (Jun proto-oncogene, AP-1 transcription factor subunit)
- STX1A (syntaxin 1A)
- CRK (CRK proto-oncogene, adaptor protein)
- RPIA (ribose 5-phosphate isomerase A)
- CEBPZ (CCAAT enhancer binding protein zeta)
- KCNJ1 (potassium inwardly rectifying channel subfamily J member 1)
- ADM2 (adrenomedullin 2)
- CCT6A (chaperonin containing TCP1 subunit 6A)
- GIP (gastric inhibitory polypeptide)
- DACT1 (dishevelled binding antagonist of beta catenin 1)
- KCNJ10 (potassium inwardly rectifying channel subfamily J member 10)
- AKTIP (AKT interacting protein)
- SLC2A2 (solute carrier family 2 member 2)
- PTGS2 (prostaglandin-endoperoxide synthase 2)
- CBS (cystathionine beta-synthase)
- CACNA1C (calcium voltage-gated channel subunit alpha1 C)
- PLSCR3 (phospholipid scramblase 3)
- QPCT (glutaminyl-peptide cyclotransferase)
- LAD1 (ladinin 1)
- NPY (neuropeptide Y)
- HCRT (hypocretin neuropeptide precursor)
- EDN3 (endothelin 3)
- FFAR1 (free fatty acid receptor 1)
- DNAH8 (dynein axonemal heavy chain 8)
- REN (renin)
- PSAT1 (phosphoserine aminotransferase 1)
- BAX (BCL2 associated X, apoptosis regulator)
- NPPA (natriuretic peptide A)
- DNTT (DNA nucleotidylexotransferase)
- CDKN1C (cyclin dependent kinase inhibitor 1C)
- EDNRA (endothelin receptor type A)
- CDO1 (cysteine dioxygenase type 1)
- KCNMA1 (potassium calcium-activated channel subfamily M alpha 1)
- HLA-DOB (major histocompatibility complex, class II, DO beta)
- ADCY2 (adenylate cyclase 2)
- HNF4A (hepatocyte nuclear factor 4 alpha)
- PTGIR (prostaglandin I2 receptor)
- NLRP12 (NLR family pyrin domain containing 12)
- GHRL (ghrelin and obestatin prepropeptide)
- TNNT2 (troponin T2, cardiac type)
- KCNQ4 (potassium voltage-gated channel subfamily Q member 4)
- CCK (cholecystokinin)
- DPM1 (dolichyl-phosphate mannosyltransferase subunit 1, catalytic)
- HDX (highly divergent homeobox)
- CASP3 (caspase 3)
- INSR (insulin receptor)
- CFAP410 (cilia and flagella associated protein 410)
- KCNQ1 (potassium voltage-gated channel subfamily Q member 1)
- GPER1 (G protein-coupled estrogen receptor 1)
- ANXA4 (annexin A4)

Gene list: atp-sensitive potassium channel complex
A protein complex that comprises four pore-forming (Kir6.x) and four regulatory sulphonylurea receptor (SURx) subunits and forms a transmembrane channel through which ions may pass. The opening and closing of the channel is regulated by ATP: binding of ATP to the Kir6.2 subunit inhibits channel activity, whereas binding of Mg2+-complexed ATP or ADP to the SUR1 subunit stimulates channel activity. (Gene Ontology, GO_0008282)
